detection of bacterium
Canis lupus familiaris, Gene Ontology annotations

The series of events in which a stimulus from a bacterium is received and converted into a molecular signal.

Identifier: GO:0016045
Synonyms: detection of bacteria
Parent terms: is a response to bacterium; is a detection of other organism
Child terms with annotated genes: detection of bacterial lipoprotein (1)
Aspect: biological process
Evidence codes: IEA electronic annotation

Genes annotated directly: involved in, IEA (4):
- NOD1 (nucleotide binding oligomerization domain containing 1)
- PGLYRP1 (peptidoglycan recognition protein 1)
- PGLYRP2 (peptidoglycan recognition protein 2)
- NOD2 (nucleotide binding oligomerization domain containing 2)

Further genes annotated to more specific terms (1):
SSC5D
